Organism: Danio rerio
Source: Gene Ontology annotations
Aspect: biological process
Evidence codes: ISS sequence or structural similarity; NAS non-traceable author statement

Genes annotated directly (1):
- rho (rhodopsin): involved in, NAS PMID:10349976; ISS

Further genes annotated to more specific terms (1):
opn4.1

GO term: G protein-coupled opsin signaling pathway
A G protein-coupled receptor signaling pathway that starts with an opsin being activated by a photon, and ending with the light signal being trasmitted through the synapses. The signal can be transmitted via different Galpha subunits types: Go, Gs, Gq, and Gt.
Identifier: GO:0016056
Synonyms: G protein-mediated opsin signaling pathway; rhodopsin mediated phototransduction; rhodopsin mediated signalling pathway; rhodopsin signaling
Parent terms: is a G protein-coupled receptor signaling pathway; is a phototransduction; is a cellular response to light stimulus; part of phototransduction, visible light
Child terms with annotated genes: phospholipase C-activating opsin-mediated signaling pathway (1); transducin-mediated opsin signaling pathway (1)
